# GO0004725 protein tyrosine phosphatase activity

Organism: Mus musculus
Source: miEAA, miRWalk GO mature

microRNAs (32):
- mmu-let-7b-5p
- mmu-miR-101a-3p
- mmu-miR-124-3p
- mmu-miR-149-5p
- mmu-miR-15a-5p
- mmu-miR-17-5p
- mmu-miR-181a-5p
- mmu-miR-18a-5p
- mmu-miR-190a-5p
- mmu-miR-19b-3p
- mmu-miR-205-5p
- mmu-miR-20a-5p
- mmu-miR-214-3p
- mmu-miR-216a-5p
- mmu-miR-217-5p
- mmu-miR-21a-5p
- mmu-miR-223-3p
- mmu-miR-26a-5p
- mmu-miR-297a-5p
- mmu-miR-29b-3p
- mmu-miR-301b-3p
- mmu-miR-30e-5p
- mmu-miR-324-3p
- mmu-miR-340-5p
- mmu-miR-34b-5p
- mmu-miR-362-5p
- mmu-miR-425-5p
- mmu-miR-486a-5p
- mmu-miR-541-5p
- mmu-miR-758-3p
- mmu-miR-7b-5p
- mmu-miR-9-5p
